Organism: Homo sapiens
Source: Gene Ontology annotations
Aspect: biological process
Evidence codes: IEA electronic annotation; ISS sequence or structural similarity

Genes annotated directly (1):
- ING2 (inhibitor of growth family member 2): involved in, IEA; ISS PMID:21124965

GO term: male germ-line stem cell asymmetric division
The self-renewing division of a germline stem cell in the male gonad, to produce a daughter stem cell and a daughter germ cell, which will divide to form the male gametes.
Identifier: GO:0048133
Synonyms: male germ-line stem cell renewal
Parent terms: is a germline stem cell asymmetric division; part of spermatogenesis
